GO term: regulation of urine volume
Species: Danio rerio
Database: Gene Ontology annotations
Description: Any process that modulates the amount of urine excreted from the body over a unit of time.
Identifier: GO:0035809
Synonyms: regulation of urinary volume; regulation of urine flow
Parent terms: is a renal system process; is a regulation of body fluid levels
Aspect: biological process
Evidence codes: IBA biological aspect of ancestor

Genes annotated directly (3):
- adma (adrenomedullin a): involved in, IBA
- adm2b (adrenomedullin 2b): involved in, IBA
- admb (adrenomedullin b): involved in, IBA
